saphenous vein
Homo sapiens, Harmonizome dataset TISSUES Text-mining Tissue Protein Expression Evidence Scores

Either of two main superficial veins of the leg, one larger than the other, that begin at the foot. (BRENDA Tissue and Enzyme Source Ontology, BTO_0001808)

Set type: tissue
Association: protein-tissue associations from automated text-mining of biomedical literature
Measurement: association by text-mining

Genes (268):
EVL, ITGA2B, NOS3, EDNRA, EDN1, LDB3, PLAT, HTR1B, HBA1, HBA2, ICAM1, PARVA, MMP2, HTR1D, KNG1, VCAM1, VWF, THBD, FN1, EDN3, MMP9, F3, TIMP3, OR7D4, SELE,
F8, PTCH1, MRPL51, PLG, MAPKAP1, PCNA, PTGER4, TIMP1, COMT, PDGFA, TNF, IGLV3-21, HTR1A, SELP, NPY, GLTP, TIMP2, CRP, ALB, HTR1F, AMH, FGF2, SYNM, FBXO2, PYY,
SOD2, IL1A, PLAU, HTR3A, SERPINE1, PTGDS, NPPC, IL1B, SERPINC1, ACE, NUDT21, EDNRB, TBXAS1, IMPA1, PIK3C2A, MMP1, PGF, MMP3, CD68, MYH9, EHMT1, POLI, TBXA2R, CTAG1A, BMS1,
HTR2C, F2R, SMTN, CTAG1B, DNM2, NALF2, F5, INS, KDR, EVC2, ADGRL4, PDGFB, NFATC2IP, LTBP1, AOC2, CDH5, UTS2, AKT1, PTGIR, CD59, MAOA, TFPI, PTGIS, FBLN5, PER1,
HRH3, SCEL, MAOB, CDK10, NCBP3, TGFB1, AADAC, CDK5RAP3, FZD2, CCN4, F7, ADRA2A, FBXO42, ADRA1B, TMEM131, EPHB4, APLNR, ADRA2B, HYLS1, PTCRA, TNNT2, HSPD1, ENHO, F9, UTS2R,
ADRA2C, SGCD, LOXL1, EIF2B1, PLEKHG5, SLC7A2, PER3, IFI30, CDH2, FOXC2, BSX, ASPSCR1, LSM1, ATP2C1, NAGPA, CYSLTR2, CDKN1B, BEST3, EFNB2, ZBTB17, TRPC1, NPPA, EDN2, GLB1, DECR1,
SPRR3, MYH11, PSG8, MAGED1, ID4, FBN1, TP53, CD34, IL6, CYBA, ELN, PIDD1, PRRC2A, HTRA2, CCT4, NOX1, GUCY2C, ESAM, NPR1, KCP, JUN, TAC1, REN, GAPDH, WNT5A,
EFNA5, IGF1, OPRM1, VEGFA, GJA1, TPP2, COL4A4, F2, AOC3, C4A, PCLAF, ECE1, FZD1, CHGA, VEGFB, SLC7A1, THEM5, RNASEH2A, MKKS, CDKN1A, PTGS2, DAXX, HOXD4, FGF1, PROCR,
RND1, DNAH8, HSPBP1, RLN2, TPM4, PDE1C, RGS3, PTGES3, SCO2, TLR4, ADRA1A, HARS1, SEMA6A, ACTB, P2RX1, SZRD1, INTS11, PPL, VPS11, DSTN, IGF1R, MKI67, CMA1, TAF8, PDE9A,
TRPM3, TRPC5, PARK7, KLK1, PHYH, GLA, NFKBIB, SH3BP5, CTNND1, CTTN, KRTAP1-3, KRTAP1-1, OR10K1, RXFP2, CXCL11, ABO, RXFP1, MTAP, HPSE, NOVA2, ANKRD11, OR4F29, CXCR3, PROS1, PF4,
SCG5, BCL6, CKB, TIE1, FSCN3, FSCN2, CXCL10, USF1, BAX, ALLC, UGT1A6, FSCN1, BCL2L1, MCM8, CXCR5, NRP1, HPRT1, CCL2
